Heart failure
Homo sapiens, miEAA, MNDR precursor

microRNAs (169):
hsa-let-7a-1, hsa-let-7a-2, hsa-let-7b, hsa-let-7c, hsa-let-7d, hsa-let-7e, hsa-let-7f-1, hsa-let-7f-2, hsa-let-7g, hsa-let-7i, hsa-mir-1-1, hsa-mir-1-2, hsa-mir-100, hsa-mir-106b, hsa-mir-107, hsa-mir-10b, hsa-mir-1180, hsa-mir-1236, hsa-mir-1246, hsa-mir-1247, hsa-mir-125a, hsa-mir-126, hsa-mir-1287, hsa-mir-129-2, hsa-mir-130a,
hsa-mir-130b, hsa-mir-132, hsa-mir-133a-1, hsa-mir-133a-2, hsa-mir-133b, hsa-mir-134, hsa-mir-135a-1, hsa-mir-135a-2, hsa-mir-136, hsa-mir-139, hsa-mir-142, hsa-mir-145, hsa-mir-148a, hsa-mir-150, hsa-mir-155, hsa-mir-15b, hsa-mir-16-1, hsa-mir-16-2, hsa-mir-17, hsa-mir-181a-1, hsa-mir-182, hsa-mir-186, hsa-mir-18a, hsa-mir-18b, hsa-mir-192,
hsa-mir-194-1, hsa-mir-195, hsa-mir-196a-1, hsa-mir-196a-2, hsa-mir-199a-1, hsa-mir-199a-2, hsa-mir-199b, hsa-mir-19a, hsa-mir-19b-1, hsa-mir-19b-2, hsa-mir-200c, hsa-mir-204, hsa-mir-205, hsa-mir-208a, hsa-mir-208b, hsa-mir-20b, hsa-mir-21, hsa-mir-210, hsa-mir-211, hsa-mir-212, hsa-mir-214, hsa-mir-215, hsa-mir-216a, hsa-mir-216b, hsa-mir-218-1,
hsa-mir-218-2, hsa-mir-22, hsa-mir-223, hsa-mir-23a, hsa-mir-23b, hsa-mir-24-1, hsa-mir-24-2, hsa-mir-25, hsa-mir-26a-1, hsa-mir-26a-2, hsa-mir-26b, hsa-mir-27a, hsa-mir-28, hsa-mir-296, hsa-mir-299, hsa-mir-29a, hsa-mir-29b-1, hsa-mir-300, hsa-mir-302a, hsa-mir-302b, hsa-mir-302c, hsa-mir-30a, hsa-mir-30b, hsa-mir-30c-1, hsa-mir-30c-2,
hsa-mir-30e, hsa-mir-32, hsa-mir-320a, hsa-mir-325, hsa-mir-330, hsa-mir-339, hsa-mir-340, hsa-mir-342, hsa-mir-34a, hsa-mir-34b, hsa-mir-34c, hsa-mir-365a, hsa-mir-365b, hsa-mir-367, hsa-mir-372, hsa-mir-373, hsa-mir-377, hsa-mir-381, hsa-mir-382, hsa-mir-423, hsa-mir-424, hsa-mir-425, hsa-mir-429, hsa-mir-432, hsa-mir-452,
hsa-mir-454, hsa-mir-494, hsa-mir-497, hsa-mir-499a, hsa-mir-500a, hsa-mir-507, hsa-mir-508, hsa-mir-511, hsa-mir-512-1, hsa-mir-512-2, hsa-mir-515-1, hsa-mir-515-2, hsa-mir-520a, hsa-mir-520b, hsa-mir-520c, hsa-mir-520d, hsa-mir-520e, hsa-mir-520f, hsa-mir-520g, hsa-mir-520h, hsa-mir-523, hsa-mir-525, hsa-mir-526a-1, hsa-mir-526a-2, hsa-mir-526b,
hsa-mir-545, hsa-mir-582, hsa-mir-589, hsa-mir-600, hsa-mir-611, hsa-mir-619, hsa-mir-627, hsa-mir-635, hsa-mir-641, hsa-mir-650, hsa-mir-654, hsa-mir-662, hsa-mir-769, hsa-mir-92a-1, hsa-mir-92a-2, hsa-mir-92b, hsa-mir-93, hsa-mir-935, hsa-mir-98
